microRNA set: Idnk
Species: Mus musculus
Database: miEAA, miRTarBase mature

microRNAs (1):
- mmu-miR-297a-5p
